Organism: Aspergillus nidulans FGSC A4
Source: Gene Ontology annotations
Aspect: biological process
Evidence codes: IBA biological aspect of ancestor; IEA electronic annotation

Genes annotated directly (2):
- ANIA_03812 (exosome non-catalytic core subunit SKI6): involved in, IBA; IEA
- ANIA_10406 (exosome non-catalytic core subunit RRP4): involved in, IBA; IEA

Genes annotated directly: involved in, IBA (4):
ANIA_04617, ANIA_02153, ANIA_05001, ANIA_07665

GO term: poly(A)-dependent snoRNA 3'-end processing
Any process involved in forming the mature 3' end of a snoRNA molecule linked to prior polyadenylation of the 3'-end of the precursor snoRNA.
Identifier: GO:0071051
Synonyms: polyadenylation-dependent snoRNA 3'-end processing
Parent terms: is a sno(s)RNA 3'-end processing
